Compounds and their targets, DGIdb
Organism: Homo sapiens

SB-739452: YES1 (DTC)
GSK-625137A: YES1 (DTC)
GW829115X: YES1 (DTC)
GSK-180736A: YES1 (DTC)
SB-376719: YES1 (DTC)
GSK-1000163A: YES1 (DTC)
GW682841X: YES1 (DTC)
GW795493X: YES1 (DTC)
SB-239272: YES1 (DTC)
GW829906X: YES1 (DTC)
GW827106X: YES1 (DTC)
GW434756X: YES1 (DTC)
GW819230X: YES1 (DTC)
GSK-1023156A: YES1 (DTC)
GW852849X: YES1 (DTC)
SB-525334: YES1 (DTC)
GW827099X: YES1 (DTC)
GW642125X: YES1 (DTC)
GW876790X: YES1 (DTC)
SB-742864: YES1 (DTC)
GW678313X: YES1 (DTC)
SB-220455: YES1 (DTC)
GW861893X: YES1 (DTC)
GW829055X: YES1 (DTC)
GW284372X: YES1 (DTC)
GW627512B: YES1 (DTC)
GW832467X: YES1 (DTC)
GSK-319347A: YES1 (DTC)
PF-228: YES1 (DTC)
SB-390527: YES1 (DTC)
GW819077X: YES1 (DTC)
SB-630812: YES1 (DTC)
GW831090X: YES1 (DTC)
SB-741905: YES1 (DTC)
GW301784X: YES1 (DTC)
GW827105X: YES1 (DTC)
SB-409514: YES1 (DTC)
GW695874X: YES1 (DTC)
AZD-7762: YES1 (DTC); CHEK1 (inhibitor; ChEMBL)
MP-412: YES1 (DTC); EGFR (inhibitor; ChEMBL); ERBB2 (inhibitor; ChEMBL)
